Gene set: Primary somatosensory area, unassigned
Species: Mus musculus (genes given as human orthologs)
Database: Harmonizome dataset Allen Brain Atlas Adult Mouse Brain Tissue Gene Expression Profiles
Set type: tissue
Association: gene-tissue associations by differential expression of gene across tissues
Measurement: gene expression by in situ hybridization

High expression (426):
AP4S1, FGFR1OP2, RTN4, CAB39, PAF1, RPF2, VPS8, DTWD1, CEP20, TTC7A, INTS7, ZNF830, MDH1, DUSP3, LY6E, KLK5, MYRIP, GBP5, PCNX2, SUSD3, UTP25, RAD51, BLNK, CIBAR1, UNC13A,
PPFIA3, SMAP1, KLHL20, EIF4G1, EFNA1, ABCD2, G2E3, FBH1, FYRD1, ATP6V1G2, PUDP, SLC35D4, MAST3, OR56A3, ADD1, LARS1, SPIRE1, COMMD4, KATNAL1, ARL8B, LRRC72, FAM110D, TAS2R41, CSNK2A1, LRRC57,
DHRS3, EFHD2, UNC50, TMEM14A, MARCHF6, ITPA, TNFRSF11A, MLLT3, BRSK2, QTMAN, TRMT61A, ZNF226, TERB1, WDR12, ZMAT5, BLOC1S1, JMJD4, EFNB1, PEX11G, UBE2E1, AMDHD1, SLC4A11, TMEM42, ADCY2, BMP1,
SLITRK5, CZIB, MYO18A, DPY30, ZFAND4, RAB1A, JDP2, SNAP25, MRPL48, MARK3, ACO1, CCL21, UTS2R, SORL1, LOC100129924, POF1B, RAB6A, NANOS2, PAK5, SELENOK, ALAS2, NQO1, EXT2, ISG20L2, IPO7,
HPGDS, NAPA, EMC4, FBXO22, DPPA5, ATG4C, LTB, SRR, CDK6, LAMB3, KLHDC1, KCNH7, DNM1L, GSC2, ZBTB45, CCR9, FBXO48, KCNB1, PPP1R37, EIF3C, TSPYL1, DCBLD2, VMP1, BSND, CBX6,
EXTL1, NNMT, DPY19L1, CHMP7, CHRND, SLC25A23, KIAA0319, GABRA1, UGT2B7, GKN1, ADAD1, RIMBP2, PEX2, OPCML, CD47, CCNT1, ASPSCR1, OR10P1, STARD3, HERC3, TBC1D20, RAB5C, EPOP, PIP4K2A, P4HB,
TTC8, LRRC4C, WASF1, PAK1, NETO2, AGMAT, UBE2G1, SNF8, NTM, NCF4, POP5, PDE8B, CXXC5, PIP4K2C, TRAK2, C2orf69, BRIP1, DRP2, DPP8, PIP5K1C, ARHGAP32, GPR158, ARC, SPPL2C, CDC26,
BCAS2, LMTK2, BORCS6, SOAT2, MELK, FAT3, RHOBTB2, CLSPN, MAT2B, MRPL40, XRCC4, GCA, RNF214, XTBD1, RFTN2, RTL1, HECW2, TSEN34, CACNB3, PPIC, NDFIP2, SRPK2, STK25, KLF10, FUT1,
KCNMB3, MBNL2, ATRIP, GPATCH1, DENND5B, RAB12, TSPAN5, ARL14EP, CCDC9, LACTB, ATP2B2, EID2, YPEL3, PRKCB, GIPC1, CELA2A, ZNF382, USP44, STARD8, CACNB4, BOLA1, LRWD1, BNIP3, KDM7A, POLR3C,
WSB2, AFAP1L1, RMND1, PIR, PRKAG1, CLDN14, COMMD2, ADAP1, RNF146, ZDHHC8, LDLRAD4, IMP3, KRT77, SYNPO2L, GASK1B, KALRN, DGKE, GGT6, TVP23B, RALY, CATSPERZ, EGLN1, CCNG2, SLITRK1, RAB7A,
OR7A17, MERTK, ATP1A1, LRP11, LPCAT4, IFRD1, OVOS2P, HACE1, TAAR6, SIDT1, CTU1, CCHCR1, LRRN4, KRT34, AMBP, FANCG, GRIA3, H2BC4, ATF6, DIS3L2, ZCCHC3, CLEC4F, NDRG3, PPID, OXSM,
FBXO42, ANAPC16, CCNG1, PSTPIP1, ADRA1D, ACTN4, PCDHB4, WRNIP1, EFTUD2, LRRC56, NFATC4, ARFGAP3, PCSK2, NRN1, RPS6KA3, AOPEP, SPMAP2, SLC44A3, FADD, SERPINB7, TMEM88, CD300LD, TLCD3A, CHRM3, FNTB,
TTLL11, PSMD8, MMADHC, BATF3, ZNF317, PJA2, DAB2, PROKR1, CNOT7, IL1RAPL2, MAN1C1, SUGCT, MTPN, KRT1, PPM1K, KIAA1549L, SLC25A44, KCNT2, TMEM215, MICAL1, FBXO27, HAO2, SNX12, CCDC166, TMEM86A,
HOXA3, SLC30A4, STAP1, MEDAG, DNASE2B, ABCB6, MFSD11, EPB42, HCFC2, HNRNPF, CDC27, CAMSAP2, TMED6, SMTNL1, FAM131B, PCSK9, MEX3A, LY6D, SSU72, RAB5A, DLGAP3, TNFAIP6, ADAMTS8, TMEM138, PSMD2,
ARL5C, ATL1, FRZB, DDX54, VGLL4, IL17RA, HPCA, PDCD10, RASSF3, LASP1, ZDHHC2, FBXO34, KCNH5, LRRC41, PPIF, PCDHGB6, CELSR2, IRGQ, RUFY4, PCLO, HEBP2, NPTX1, KLF14, DOLPP1, ITPKA,
CAMTA2, UVRAG, PDZRN3, KAT2A, PRSS36, USP31, TPR, MBD1, ACAD10, ST14, RSF1, TMEM68, KRT24, BUD13, ARPP19, KIAA1217, ARL15, METTL3, CYRIB, ZNF428, ORC6, NT5C, LOC102723545, SDK1, NPHP4,
ACVR1C, CALHM6, USP10, LSM6, SACK1G, HOXD12, LKAAEAR1, RAP2A, CAV2, CFAP276, PRRG3, SGTB, SORBS2, POMK, LARP1, DDX19A, AMMECR1L, NPHS1, ACBD6, TM9SF3, FMR1, CDK8, FOXN2, HR, METTL23,
TECPR2

Low expression (548):
GPX7 FREY1 IRF7 LCMT2 DCP1B UFSP1 ACTN2 RAB39A OR1J1 SYTL3 P2RY10 PALB2 SNTB1 VWCE STX18 PI4K2B EXOSC1 UMOD METTL21A ANO6 NODAL IL17RB CLDN12 SLC51A IQCF1
FAM162B NOTCH3 SUV39H2 HIGD1A SLC25A41 TEX11 JUND LCN9 HEATR6 IL27RA BAIAP3 N4BP2 HLA-DQA1 C1orf52 AK8 MFSD6L CHPT1 SMOC1 C2 HDC TMEM253 LRRC3C NCOA4 CHRM5 CLRN3
GNAT1 CALHM4 SLC1A7 MGMT CYP2E1 TNIP3 ELOF1 MAPK3 ITGA3 CR2 JARID2 ARHGAP6 MBOAT1 FHL1 DECR1 AHCYL2 GABARAP FAM76B KCNH2 JUNB AMIGO2 ATP5PF RNASET2 CTRC EXOC6
CHD7 FAM181B ADHFE1 CLDN4 NUDT7 PELO HORMAD1 COLEC11 HOXB13 DSCAM OR6S1 CD81 ATP11A TBX22 ID1 DOCK11 AXL JUN LHFPL3 KCND3 SMAD6 PIGT PAIP2 C16orf54 CLHC1
C19orf38 SGMS1 MOGAT2 LILRB4 OSR2 METTL26 NEK5 DOCK5 NDRG2 MFNG CYB561D2 SLAIN2 GZMK CREBZF TEX35 LRIG1 IKZF4 DPYSL3 OR1I1 TMPRSS6 OR4K5 SPARC PPP2R2B ADCY7 PRKN
CMTM8 AQP4 FLNA BCAN OR1M1 ANKRD10 PLEK2 USP9X APOBEC3B AAR2 CRTC3 EPHX3 OR2T6 CLU CRYGS TSHB MSS51 TKTL1 PADI2 SLC4A9 IL4I1 GRB10 GADD45G CD93 PCYT2
MLC1 SACK1E WDR31 GRK1 CCDC106 SHISAL1 ZDHHC19 GALNT17 ECE2 CD200R1 FBXL4 NR4A2 ZNF627 TRIM24 OCA2 C1QL2 GPC4 TPH2 IL4 CCDC47 DAAM2 BTG1 ALDH1A1 SOX13 PCDHB1
TJP3 RPUSD4 ZBTB41 ITIH3 APOOL IL17RC ATP6V1C1 FBXO36 FGFR1 HOPX SHD MASP2 A2M VPS50 TEX36 TULP4 CD74 RGS3 ASPM TUBB3 RASA1 FCRL1 MTRF1L PLA2R1 MROH7
VAT1L CREB3L1 CENPF C4orf51 WNT6 MMP15 SLC18A1 ACTR5 DOCK6 MTM1 UBE3A APOC4 AMTN POLR2M KCNJ16 AXIN1 FABP12 CLEC14A TMBIM1 HAND1 PARP10 CLDN10 ZSWIM2 PRKAG3 SLC5A3
GLP1R IRGM ENOX2 DPYSL5 SLC22A13 S100A3 APPL2 YTHDF2 DOK7 FZD8 BSG CD69 DCN DNAJC5G ABRACL CRLF2 SEC61G GPT2 ZNF559-ZNF177 TFPI ELMO1 HGH1 ARL9 PPP4C FAM89B
PABPC4 UBALD1 PLPP5 COL9A1 CCL22 SLC35A3 SLC25A32 PLXDC2 TPPP3 SLC6A4 PRRX2 KMT2A NRSN2 S100A16 ZBTB20 COX16 HUWE1 DTL FCHSD2 TMX1 MFSD2A BET1 SSBP1 ATF3 MAP3K4
RPAP2 CHORDC1 TMEM184B MSX1 ERVFRD-1 SRPRB SERPINH1 SLC34A1 CYSRT1 HTR2C TPST1 NFIL3 STX16 PAPPA PNKP TBKBP1 RANBP6 C1QB PLEKHB2 CYP2C18 ZNF267 TRIP4 CES5A WSCD1 CCDC6
AWAT1 HOOK3 UNG NXNL2 ARL10 PDLIM2 ARMCX3 SPACA1 AKNA WFDC8 TMEM14C GET1 CACYBP SFT2D2 LRRD1 OR1N2 TSC22D1 SCARA5 FOXA2 FGD6 AIDA MGP TMEM176A RNF152 UCK1
MIMS1 ITGA2 DNAH8 IGDCC4 TMEM106C TNNI3 RPE65 RNASE4 CBLN3 NLRC5 WDR6 CALB2 SPINT2 CAPN9 KRTDAP ADCYAP1R1 GNGT1 PRR18 GJA1 CLDN1 NHSL1 RYR3 GLUL CIDEA RCN2
ID3 SLC25A3 NOP9 MKI67 ITGB5 FRRS1 FPGS PCBP3 RC3H1 DIS3 ALDH1L1 SLC35B2 PLA2G2D PLD1 DNAJC19 PRPS1L1 SEBOX CDC16 TMUB1 GPR139 GPRC5B CDS2 NNAT SMPD2 OR52J3
SPMAP2L MYL9 MYL12B FOXF1 CCDC34 CBLIF LEP GSX2 MOSPD1 PLA2G12A RPS15A ZCCHC12 SLC2A5 ANXA2 SEMA4G KIAA0040 HAT1 TCF7L2 ASB6 VIM ARRDC1 STAT3 CACUL1 PRDX1 CDH2
ODF2L WSB1 GLTP FBLIM1 ZNF263 STYXL1 SOX10 UTS2B TBC1D9B CBX5 GPAT4 MAPKAP1 SAMHD1 HAL IRAG1 IKZF1 DGAT1 SCARB1 ZDHHC11 FAP HSCB SEZ6L2 FOXI1 LYZ CTNNB1
AFP FAM114A2 PBRM1 KCNH8 CST3 MAGED2 PPP2R5D DKK4 UFC1 LATS1 PDGFRB SLC6A12 GLRA1 HMGCS2 TMPRSS12 SRCAP UBN2 PAK2 MAP7D3 PARD6G KLKB1 SRGAP1 SERPINF1 PHLDA1 NR3C2
CCT4 PACS2 CP REC8 PHLDB2 ZNF182 MTSS2 NFYC SEMA6D RFTN1 GFAP KCNN3 CTLA4 UBE2L3 KCNQ4 SFRP2 LGALS3BP CAMK2D RGS16 MOB3B ZNF219 ZC3H12C CDC73 AGXT2 ATP6V0B
TRABD PRSS42P LDLR DNAJC18 CUL4B RPS16 SLCO3A1 PROP1 CYP1B1 GTPBP10 SELENOV AGTRAP SOD3 NUBPL PDGFRA ZFYVE26 SIRAL2 GJA5 NATD1 UAP1L1 PRLR MYLK DTD1 INPP4B RBM4
PHGDH TLR7 LOC101928991 NDUFAF8 ECH1 PDE9A ADAM28 GIN1 RASGRP3 TENT4B MT-ND3 VRK2 DDC TRIM56 CLMN HMGA1 UMPS NDRG1 CCDC77 ERICH6B POFUT2 ABCD3 COQ7 MUM1 FSTL1
WDR35 C5orf46 PPP1R27 PNMA8B SNX20 TNNI3K DONSON SPATA22 ENDOD1 PCNX4 PHLDB1 EMP1 POMC SORBS3 RPL4 ARMH3 COPG2 VIL1 NFE2L3 NDC1 ATP23 LIMK2 CD248
